Gene set: Eating disorder
Species: Homo sapiens
Database: Enrichr library Jensen DISEASES
Set type: genes associated with a disease
Resource: http://diseases.jensenlab.org/

Genes (20):
CCK, CEP70, COMT, DRD2, DRD4, GPCPD1, HCRT, HTR2C, HTR7, INO80B, INS, MC4R, NPS, OPRD1, PIR, PRL, PYY, RTN4, SLC6A4, TYRO3
